Organism: Mus musculus
Source: miEAA, GO Annotations indirect mature

microRNAs (11):
- mmu-miR-1195
- mmu-miR-1199-5p
- mmu-miR-298-5p
- mmu-miR-3089-5p
- mmu-miR-329-3p
- mmu-miR-335-3p
- mmu-miR-362-3p
- mmu-miR-466f-3p
- mmu-miR-466i-3p
- mmu-miR-5135
- mmu-miR-709

microRNA set: tricuspid valve development (GO:0003175)
